BIOCARTA_MET_PATHWAY
Homo sapiens, MSigDB 2026.2.Hs, BioCarta pathways

Signaling of Hepatocyte Growth Factor Receptor. The hepatocyte growth factor receptor, also called c-Met, is activated by HGF and stimulates proliferation of hepatocytes and other cell types. Mutated forms of the HGF receptor are associated with oncogenesis and metastasis, making the HGF receptor a potential therapeutic target for cancer drugs. Changes in cell motility, cell shape, adhesion, resistance to apoptosis, and anchorage independent growth all contribute to the role of c-Met in cancer. The HGF receptor is a heterodimer with tyrosine kinase activity and associates with a multiprotein complex involved in downstream signal transduction. The HGF receptor can associate with several different signaling systems, including src, Grb2/SOS, PI3 kinase and Gab1. One of the major substrates of the activated HGF receptor tyrosine kinase is the adaptor protein Gab1. Gab1 interacts with Crk and CrkL, two proteins with SH2 and SH3 protein interaction domains that couple to signaling further downstream. The actions of HGF on paxillin, DOCK180 and Rap1 mediated through GAB1 and other members of this complex alter cell motility. Regulation of Rho, Rac1 and CDC42 pathways in response to HGF all contribute to changes in cellular motility. Another target of the HGF receptor kinase is the focal adhesion kinase, FAK. The activation of FAK induces the formation of focal adhesions, a preliminary step to increased cell motility and tissue invasion by transformed cells, and paxillin phosphorylation may also alter cell adhesion of Met transformed cells. Src and p130cas are required for the role of FAK in HGF induced cellular transformation. HGF also blocks anoikis, the induction of apoptosis through suspension of cells, by acting on Erk and AKT kinases. This activity may contribute to anchorage independent growth of Met transformed cells. Signaling by integrins also plays a key role in the activation of tissue invasive growth by HGF. The alpha6beta4 integrin acts as a cofactor along with Meta to participate in cell growth and proliferation. In addition to altering cell adhesion, proliferation and cell motility, HGF alters cellular transcription through activation of STAT3. STAT3 activation by HGF is independent of PI3 kinase or map kinases and alters gene expression leading to changes in cellular shape. Although HGF is associated with cellular proliferation and survival, in rat liver epithelial cells HGF induces apoptosis and inhibits cell growth.

Members (33):
- HGF (hepatocyte growth factor)
- PAK1 (p21 (RAC1) activated kinase 1)
- MAPK8 (mitogen-activated protein kinase 8)
- MAP2K2 (mitogen-activated protein kinase kinase 2)
- PIK3R1 (phosphoinositide-3-kinase regulatory subunit 1)
- ITGB1 (integrin subunit beta 1)
- MAP4K1 (mitogen-activated protein kinase kinase kinase kinase 1)
- RASA1 (RAS p21 protein activator 1)
- PTEN (phosphatase and tensin homolog)
- DOCK1 (dedicator of cytokinesis 1)
- MAPK1 (mitogen-activated protein kinase 1)
- MET (MET proto-oncogene, receptor tyrosine kinase)
- FOS (Fos proto-oncogene, AP-1 transcription factor subunit)
- MAP2K1 (mitogen-activated protein kinase kinase 1)
- PIK3CA (phosphatidylinositol-4,5-bisphosphate 3-kinase catalytic subunit alpha)
- ELK1 (ETS transcription factor ELK1)
- RAP1B (RAP1B, member of RAS oncogene family)
- RAPGEF1 (Rap guanine nucleotide exchange factor 1)
- STAT3 (signal transducer and activator of transcription 3)
- CRKL (CRK like proto-oncogene, adaptor protein)
- PIK3CG (phosphatidylinositol-4,5-bisphosphate 3-kinase catalytic subunit gamma)
- GRB2 (growth factor receptor bound protein 2)
- GAB1 (GRB2 associated binding protein 1)
- RAF1 (Raf-1 proto-oncogene, serine/threonine kinase)
- CRK (CRK proto-oncogene, adaptor protein)
- ACTA1 (actin alpha 1, skeletal muscle)
- JUN (Jun proto-oncogene, AP-1 transcription factor subunit)
- RAP1A (RAP1A, member of RAS oncogene family)
- PTPN11 (protein tyrosine phosphatase non-receptor type 11)
- SOS1 (SOS Ras/Rac guanine nucleotide exchange factor 1)
- MAPK3 (mitogen-activated protein kinase 3)
- PTK2B (protein tyrosine kinase 2 beta)
- HRAS (HRas proto-oncogene, GTPase)
